# mitochondrial DNA depletion syndrome 1

Organism: Xenopus tropicalis
Source: Alliance of Genome Resources disease annotations
Evidence codes: IEA electronic annotation

A mitochondrial DNA depletion syndrome that is characterized by onset between the second and fifth decades of life of ptosis, progressive external ophthalmoplegia, gastrointestinal dysmotility, cachexia, diffuse leukoencephalopathy, peripheral neuropathy, and mitochondrial dysfunction, and has material basis in homozygous or compound heterozygous mutation in the nuclear-encoded thymidine phosphorylase gene (TYMP) on chromosome 22q13.

Associated genes (1):
- tymp (thymidine phosphorylase): implicated via orthology, IEA based on TYMP (Hsa), Tymp (Mmu)

Identifier: DOID:0080119
Synonyms: mitochondrial DNA depletion syndrome 1 (MNGIE type); MITOCHONDRIAL NEUROGASTROINTESTINAL ENCEPHALOMYOPATHY; mitochondrial neurogastrointestinal encephalopathy syndrome, TYMP-related; MNGIE, TYMP-related; MTDPS1
Parent terms: is a autosomal recessive disease; is a Mitochondrial DNA Depletion Syndrome, MNGIE Type
